regulation of ruffle assembly (GO:1900027)
Homo sapiens, miEAA, GO Annotations indirect mature

microRNAs (106):
- hsa-miR-1261
- hsa-miR-5004-3p
- hsa-miR-4691-5p
- hsa-miR-556-5p
- hsa-miR-8485
- hsa-miR-194-5p
- hsa-miR-199a-5p
- hsa-miR-6873-3p
- hsa-miR-520h
- hsa-miR-6887-3p
- hsa-miR-627-3p
- hsa-miR-107
- hsa-miR-603
- hsa-miR-548ah-5p
- hsa-miR-660-3p
- hsa-let-7g-5p
- hsa-miR-3609
- hsa-miR-4500
- hsa-miR-4517
- hsa-miR-5193
- hsa-miR-584-3p
- hsa-miR-670-3p
- hsa-let-7b-5p
- hsa-miR-362-3p
- hsa-miR-6817-3p
- hsa-miR-5683
- hsa-let-7f-5p
- hsa-let-7a-5p
- hsa-miR-17-5p
- hsa-miR-6758-3p
- hsa-miR-3941
- hsa-miR-124-3p
- hsa-miR-4433b-5p
- hsa-miR-3174
- hsa-miR-6753-5p
- hsa-miR-873-5p
- hsa-miR-6795-3p
- hsa-miR-3973
- hsa-miR-208b-5p
- hsa-miR-4458
- hsa-miR-520g-3p
- hsa-miR-196a-5p
- hsa-miR-6792-3p
- hsa-miR-526b-3p
- hsa-miR-202-3p
- hsa-miR-6749-3p
- hsa-miR-4646-3p
- hsa-miR-106a-5p
- hsa-miR-34c-5p
- hsa-miR-4796-3p
- hsa-miR-338-5p
- hsa-miR-1244
- hsa-miR-6833-3p
- hsa-miR-3157-5p
- hsa-miR-1294
- hsa-miR-4277
- hsa-miR-93-5p
- hsa-miR-4692
- hsa-miR-203a-3p
- hsa-let-7e-5p
- hsa-miR-106b-5p
- hsa-miR-1238-3p
- hsa-miR-921
- hsa-miR-6755-3p
- hsa-miR-4791
- hsa-miR-98-5p
- hsa-miR-3934-3p
- hsa-miR-7110-3p
- hsa-miR-6073
- hsa-miR-208a-5p
- hsa-miR-3140-3p
- hsa-miR-31-5p
- hsa-miR-192-5p
- hsa-miR-4514
- hsa-miR-329-3p
- hsa-miR-3201
- hsa-miR-6826-3p
- hsa-miR-6165
- hsa-miR-4691-3p
- hsa-miR-1251-3p
- hsa-miR-4463
- hsa-miR-6895-3p
- hsa-miR-7-5p
- hsa-miR-4768-5p
- hsa-miR-331-3p
- hsa-let-7i-5p
- hsa-miR-4722-5p
- hsa-miR-1178-3p
- hsa-miR-34b-5p
- hsa-miR-26b-5p
- hsa-miR-103a-3p
- hsa-miR-7852-3p
- hsa-miR-335-5p
- hsa-miR-766-5p
- hsa-miR-519d-3p
- hsa-let-7d-5p
- hsa-miR-196b-5p
- hsa-miR-20a-5p
- hsa-miR-1911-3p
- hsa-miR-409-3p
- hsa-miR-4645-5p
- hsa-let-7c-5p
- hsa-miR-4797-5p
- hsa-miR-20b-5p
- hsa-miR-4673
- hsa-miR-4468
